Organism: Rattus norvegicus
Source: Gene Ontology annotations
Aspect: molecular function
Evidence codes: IBA biological aspect of ancestor; IDA direct assay; IEA electronic annotation; ISO sequence orthology; ISS sequence or structural similarity

Genes annotated directly (3):
- Ireb2 (iron responsive element binding protein 2): enables, IBA
- Aco2 (aconitase 2): enables, IDA PMID:12139479; IDA PMID:14674759; IEA; IBA; 1 more
- Aco1 (aconitase 1): enables, IDA PMID:11264001; IDA PMID:9092825; IEA; ISS; 2 more

GO term: aconitate hydratase activity
Catalysis of the reaction: citrate = isocitrate. The reaction occurs in two steps: (1) citrate = cis-aconitate + H2O, (2) cis-aconitate + H2O = isocitrate. This reaction is the interconversion of citrate and isocitrate via the labile, enzyme-bound intermediate cis-aconitate. Water is removed from one part of the citrate molecule and added back to a different atom to form isocitrate.
Identifier: GO:0003994
Synonyms: aconitase activity
Parent terms: is a hydro-lyase activity
